# sulfonylurea receptor binding

Organism: Rattus norvegicus
Source: Gene Ontology annotations
Aspect: molecular function
Evidence codes: IEA electronic annotation; IPI physical interaction

Binding to a sulfonylurea receptor, a regulatory subunit of the ATP-sensitive potassium ion channel.

Genes annotated directly (3):
- Hsp90aa1 (heat shock protein 90 alpha family class A member 1): enables, IPI with UniProtKB:Q09427 PMID:20427569; IEA
- Hsp90ab1 (heat shock protein 90 alpha family class B member 1): enables, IPI with UniProtKB:Q09427 PMID:20427569; IEA
- Kcnj8 (potassium inwardly-rectifying channel, subfamily J, member 8): enables, IPI with RGD:11362 PMID:20123112

Identifier: GO:0017098
Synonyms: sulphonylurea receptor binding
Parent terms: is a signaling receptor binding
